Organism: Drosophila melanogaster
Source: Alliance of Genome Resources disease annotations
Evidence codes: IEA electronic annotation

Associated genes (1):
- PhKgamma (Phosphorylase kinase gamma): implicated via orthology, IEA based on PHKG2 (Hsa)

Disease: glycogen storage disease IXC
A glycogen storage disease IX characterized by autosomal recessive inheritance of hepatomegaly, hypotonia, growth retardation, and liver dysfunction with onset in childhood and improvement of symptoms with age that has material basis in homozygous and compound heterozygous mutation in the PHKG2 gene on chromosome 16p11.
Identifier: DOID:0111043
Synonyms: glycogenosis type 9C; glycogenosis type IXc; glycogen storage disease type 9C; glycogen storage disease type IXc; GSD9C; GSD IXC
Parent terms: is a glycogen storage disease IX; is a autosomal recessive disease
